Organism: Homo sapiens
Source: Gene Ontology annotations
Aspect: molecular function
Evidence codes: EXP inferred from experiment; IEA electronic annotation; ISS sequence or structural similarity

Genes annotated directly (5):
- SETD4 (SET domain containing 4): enables, EXP PMID:31308046; IEA
- TP53BP1 (tumor protein p53 binding protein 1): enables, IEA
- KMT5B (lysine methyltransferase 5B): enables, EXP PMID:24396869; EXP PMID:28114273; IEA
- PRDM9 (PR/SET domain 9): enables, IEA; ISS
- KMT5C (lysine methyltransferase 5C): enables, EXP PMID:24396869; EXP PMID:28114273; IEA

GO term: histone H4K20me methyltransferase activity
Catalysis of the reaction: N(6)-methyl-L-lysyl(20)-[histone H4] + S-adenosyl-L-methionine = H+ + N(6),N(6)-dimethyl-L-lysyl(20)-[histone H4] + S-adenosyl-L-homocysteine. This reaction is the addition of a methyl group to the monomethylated lysine residue at position 20 of histone H4, producing H4K20me2.
Identifier: GO:0140941
Synonyms: histone H4 methyl lysine(20) N-methyltransferase activity (H4-K20 specific); histone H4K20me methylase activity
Parent terms: is a histone H4K20 methyltransferase activity
